Organism: Homo sapiens
Source: Harmonizome dataset GO Biological Process Annotations 2023
Set type: biological process
Association: gene-biological process associations from curated gene annotations
Measurement: association by literature curation

Genes (55):
- ACER1 (alkaline ceramidase 1)
- ADAM9 (ADAM metallopeptidase domain 9)
- AKR1C3 (aldo-keto reductase family 1 member C3)
- ANXA1 (annexin A1)
- ASAH1 (N-acylsphingosine amidohydrolase 1)
- BCR (BCR activator of RhoGEF and GTPase)
- CASP3 (caspase 3)
- CDSN (corneodesmosin)
- CERS3 (ceramide synthase 3)
- CFLAR (CASP8 and FADD like apoptosis regulator)
- CLIC4 (CLIC family member 4)
- CSTA (cystatin A)
- CTNNB1 (catenin beta 1)
- DSP (desmoplakin)
- EPHA2 (EPH receptor A2)
- ERCC2 (ERCC excision repair 2, TFIIH core complex helicase subunit)
- ERCC3 (ERCC excision repair 3, TFIIH core complex helicase subunit)
- EREG (epiregulin)
- EVPL (envoplakin)
- FGFR1 (fibroblast growth factor receptor 1)
- GATA6 (GATA binding protein 6)
- GLI1 (GLI family zinc finger 1)
- HDAC1 (histone deacetylase 1)
- HDAC2 (histone deacetylase 2)
- IVL (involucrin)
- JAG1 (jagged canonical Notch ligand 1)
- KRT10 (keratin 10)
- KRT16 (keratin 16)
- LORICRIN (loricrin cornified envelope precursor protein)
- MED1 (mediator complex subunit 1)
- OPN3 (opsin 3)
- OVOL1 (ovo like transcriptional repressor 1)
- OVOL2 (ovo like zinc finger 2)
- OVOL3 (ovo like zinc finger 3)
- PIP5K1A (phosphatidylinositol-4-phosphate 5-kinase type 1 alpha)
- PITX2 (paired like homeodomain 2)
- POU2F3 (POU class 2 homeobox 3)
- PPP3CA (protein phosphatase 3 catalytic subunit alpha)
- S100A7 (S100 calcium binding protein A7)
- SCEL (sciellin)
- SPINK5 (serine peptidase inhibitor Kazal type 5)
- SPRR1A (small proline rich protein 1A)
- SPRR1B (small proline rich protein 1B)
- SPRR2B (small proline rich protein 2B)
- SPRR2F (small proline rich protein 2F)
- SPRR2G (small proline rich protein 2G)
- SPRR3 (small proline rich protein 3)
- ST14 (ST14 transmembrane serine protease matriptase)
- TGM1 (transglutaminase 1)
- TGM3 (transglutaminase 3)
- TXNIP (thioredoxin interacting protein)
- UGCG (UDP-glucose ceramide glucosyltransferase)
- USH2A (usherin)
- WNT16 (Wnt family member 16)
- WNT5A (Wnt family member 5A)

Gene set: epidermal cell differentiation
The process in which a relatively unspecialized cell acquires specialized features of an epidermal cell, any of the cells making up the epidermis. (Gene Ontology, GO_0009913)
Link: http://amigo.geneontology.org/amigo/term/GO_0009913
